# hereditary spastic paraplegia 12

Organism: Mus musculus
Source: Alliance of Genome Resources disease annotations
Evidence codes: IEA electronic annotation

A hereditary spastic paraplegia that has material basis in mutation in the RTN2 gene on chromosome 19q13.

Associated genes (4):
- Rtn1 (reticulon 1): implicated via orthology, IEA based on Rtnl1 (Dme)
- Rtn2 (reticulon 2 (Z-band associated protein)): implicated via orthology, IEA based on RTN2 (Hsa)
- Rtn3 (reticulon 3): implicated via orthology, IEA based on Rtnl1 (Dme)
- Rtn4 (reticulon 4): implicated via orthology, IEA based on Rtnl1 (Dme)

Identifier: DOID:0110765
Synonyms: autosomal dominant spastic paraplegia 12; autosomal dominant spastic paraplegia type 12; RTN2-RELATED CONDITION; SPG12
Parent terms: is a autosomal dominant disease; is a hereditary spastic paraplegia
